Gene set: Tonsil-L2-preMature IgG+ PC
Species: Homo sapiens
Database: Enrichr library Azimuth 2023
Set type: marker genes of a cell type
Resource: https://azimuth.hubmapconsortium.org/

Genes (9):
H3-3A, HYI, PDIA6, QPCT, SDC1, SLAMF7, SMPDL3B, TENT5C, UAP1
